Pathway: chitin degradation to ethanol
Species: Saccharomyces cerevisiae
Database: YeastCyc, ConsensusPathDB

Genes (14):
ACS1 ACS2 ADH1 ADH2 ADH3 ADH5 CDA1 CDA2 DAL7 MAE1 MLS1 PDC1 PDC5 PDC6
